GO term: DNA-templated transcription initiation
Species: Mus musculus
Database: Gene Ontology annotations
Description: The initial step of transcription, consisting of the assembly of the RNA polymerase preinitiation complex (PIC) at a gene promoter, as well as the formation of the first few bonds of the RNA transcript. Transcription initiation includes abortive initiation events, which occur when the first few nucleotides are repeatedly synthesized and then released, and ends when promoter clearance takes place.
Identifier: GO:0006352
Synonyms: DNA-dependent RNA polymerase complex assembly at promoter; DNA-dependent transcription, initiation; DNA-templated transcription, initiation; initiation of DNA-dependent transcription; initiation of transcription, DNA-dependent
Parent terms: is a RNA biosynthetic process; part of DNA-templated transcription
Child terms with annotated genes: DNA-templated transcription open complex formation (1); DNA-templated transcriptional start site selection (1); transcription initiation at RNA polymerase I promoter (13); transcription initiation at RNA polymerase II promoter (157); transcription initiation at RNA polymerase III promoter (25); transcription initiation at mitochondrial promoter (5); transcription preinitiation complex assembly (63)
Aspect: biological process
Evidence codes: IBA biological aspect of ancestor; IDA direct assay; IEA electronic annotation; ISO sequence orthology

Genes annotated directly (4):
- Myc (Myc proto-oncogene, bHLH transcription factor): involved in, ISO
- Taf5 (TATA-box binding protein associated factor 5): involved in, ISO
- Ncoa6 (nuclear receptor coactivator 6): involved in, ISO
- Rrn3 (RRN3 RNA polymerase I transcription factor homolog (yeast)): acts upstream of or within, IDA PMID:8413268

Genes annotated directly: involved in, IEA; IBA (5):
Tbp, Tbpl2, Gtf2b, Tbpl1, Brf1

Genes annotated directly: involved in, IEA (10):
Polr2g, Polr3h, Taf9, Taf1, Polr1f, Brf2, Taf4b, Polr2d, Crcp, Taf9b

Genes annotated directly: involved in, IEA; ISO (7):
- Rsf1 (remodeling and spacing factor 1)
- Smarca5 (SNF2 related chromatin remodeling ATPase 5)
- Taf10 (TATA-box binding protein associated factor 10)
- Taf12 (TATA-box binding protein associated factor 12)
- Taf4 (TATA-box binding protein associated factor 4)
- Taf6 (TATA-box binding protein associated factor 6)
- Taf7 (TATA-box binding protein associated factor 7)

Further genes annotated to more specific terms (177):
4930402K13Rik, Aicda, Apex1, Apobec1, Apobec2, Arid5b, Armc5, Ash2l, Atad2, Atad2b, Atf2, Bdp1, Brd7, Cavin1, Ccnh, Cdk7, Ctcfl, Cul3, Dpy30, Dr1, Egr1, Eloa, Elob, Elobl, Eloc,
Ep300, Ercc2, Ercc3, Esr1, Fam47e, Glyr1, Gtf2a1, Gtf2a1l, Gtf2a2, Gtf2e1, Gtf2e2, Gtf2f1, Gtf2f2, Gtf2h1, Gtf2h2, Gtf2h3, Gtf2h4, Gtf2h5, Gtf3c1, Gtf3c2, Gtf3c3, Gtf3c4, Gtf3c5, Gtf3c6, Hemk2,
Ints1, Ints10, Ints11, Ints12, Ints13, Ints14, Ints15, Ints2, Ints3, Ints4, Ints5, Ints6, Ints7, Ints8, Ints9, Kat7, Kat8, Kdm1b, Kdm2a, Kdm5a, Kmt2a, Lcor, Lipe, Macroh2a1, Maz,
Med1, Med10, Med11, Med14, Med15, Med16, Med17, Med18, Med19, Med20, Med21, Med22, Med23, Med24, Med25, Med26, Med27, Med28, Med29, Med30, Med31, Med4, Med6, Med7, Med8,
Med9, Men1, Mir744, Mnat1, Mterf1b, Myocd, Nfkbiz, Nr3c1, Ogg1, Pabpc1l, Padi2, Phf2, Polr1c, Polr1d, Polr1e, Polr1g, Polr2a, Polr2b, Polr2c, Polr2e, Polr2f, Polr2h, Polr2i, Polr2k, Polr2l,
Polr2m, Polr3a, Polr3b, Polr3c, Polr3d, Polr3e, Polr3f, Polr3g, Polr3k, Polrmt, Ppp2ca, Ppp2r1a, Prmt3, Rbbp5, Rbm14, Rbx1, Setd1a, Sgf29, Sirt7, Smarca4, Smarcb1, Smarcd1, Snapc5, Sphk2, Spi1,
Taf11, Taf13, Taf1b, Taf1c, Taf2, Taf3, Taf6l, Taf7l, Taf7l2, Taf8, Tet1, Tet2, Tet3, Tfam, Tfb1m, Tfb2m, Trmt112, Trp53, Ttf1, Ubtf, Ubtfl1, Usp21, Vps72, Wbp2, Wdr5,
Zmpste24, Znhit1
